GO term: urea channel activity
Species: Canis lupus familiaris
Database: Gene Ontology annotations
Description: Enables the energy-independent facilitated diffusion of urea through a transmembrane aqueous pore or channel.
Identifier: GO:0015265
Parent terms: is a urea transmembrane transporter activity; is a channel activity
Aspect: molecular function
Evidence codes: IEA electronic annotation

Genes annotated directly (2):
- AQP9 (aquaporin 9): enables, IEA
- SLC14A1 (solute carrier family 14 member 1): enables, IEA
